Organism: Xenopus tropicalis
Source: Alliance of Genome Resources disease annotations
Evidence codes: IEA electronic annotation

Associated genes (1):
- tecta (tectorin alpha gene 1): implicated via orthology, IEA based on TECTA (Hsa)

Disease: autosomal recessive nonsyndromic deafness 21
An autosomal recessive nonsyndromic deafness that is characterized by prelingual onset with severe to profound, stable hearing loss and has material basis in mutation in the TECTA gene on chromosome 11q23.3.
Identifier: DOID:0110479
Synonyms: autosomal recessive deafness 21; autosomal recessive nonsyndromic hearing loss 21; DEAFNESS, NEUROSENSORY AUTOSOMAL RECESSIVE 21; DFNB21
Parent terms: is a autosomal recessive nonsyndromic deafness
